PMC2859950-pone.0010358.s004.xls-Imported Up-C-S txt-Unnamed 4
Homo sapiens, Enrichr library Rummagene signatures

Study: PMC2859950
Set type: gene sets mined from supplementary tables of open-access papers
Resource: https://rummagene.com/

Labelled up (1248):
CCT6B, TCF3, CFAP45, SEMA3B, BMP1, YEATS4, CYP3A5, ATXN3, SHC1, FOXJ3, GAS7, CLCN4, KIR3DS1, MMP7, SF3B3, MMP15, IPO7, ZFYVE16, TOR1A, BRF1, CAPN2, SERPING1, ELP4, NDST1, USP46,
VCP, CCNE1, NUP210, SYCP2, RORB, IFNA21, PRPS1, GDPD2, PLXNC1, DPH5, CRHR1, RFPL2, CELSR2, SNX11, PRDM4, CCL3, DXO, NCOA2, BCKDHB, MRPL57, ADCY2, HRH1, STK26, BPNT2, PKNOX1,
FRMD4B, C4B, ETS2, PRC1, REEP1, DEPTOR, IGFBP5, RPL36A, CALHM2, CSN2, TBP, MTM1, AKAP8, ZNF486, UGT2B15, CLINT1, NUP37, IL7R, BLVRA, TFAM, CCL3L1, HLA-DMB, AKR1C4, CNTNAP2, POU4F3,
DAB2, NKTR, ANKHD1-EIF4EBP3, SCN2B, AMELX, FGFR1, MT2A, RPS27, LRRC8B, FUT4, GUK1, GAD1, ADAP1, HS3ST1, LAMC2, TOB1, RAPGEF2, KIF13B, PCGF3, UBE3A, DLK1, GABRA6, INSL3, ZNF574, CDC7,
CRTAC1, HOXD13, HTRA1, UBB, PDPN, CISD1, UGT2B10, IFNA10, NLRP7, CDS1, SLC15A3, MBNL1, PLAU, TPTE2, RREB1, SSX8P, PLCL1, VEGFC, JUN, RAG2, ALG6, DUS4L, PYGL, UTF1, CLEC7A,
LTB4R2, SSX9P, CLN5, GSE1, SUV39H2, RTL8B, WIPF1, HMGA1, SRSF9, BANK1, ING1, SULT1C2, ASH2L, TTC4, POLR3B, RPS20, MEIS2, DLG1, DSP, DCN, OFD1, PVR, ABCB6, IPO4, UBE2E1,
PRPF40A, PKN1, ABCG2, ARF3, CEP162, DESI2, MGAT3, CD52, RNF34, AQP3, ADD1, ANKRA2, SMS, PFKFB3, CDK7, DNMBP, MARCHF3, SLC7A1, SSX5, EIF2AK1, NR4A1, TPRKB, KRT5, PSMD5, RAB4B,
BIRC5, B3GNT6, MED9, MCM3AP, VSX1, MFHAS1, CCR7, WAC, KIR2DS2, ACSM3, GOLGA2, EXOC1, SIRPA, PDE8A, KIR2DL4, HSD17B6, ZNF277, ADAMTS5, DCLK1, CAT, PTPRR, GGA2, PDGFD, SOX30, DDX52,
RAI2, XRCC4, C2CD2, KLHL20, NCK2, MBD1, NOX1, ST6GALNAC2, AGO2, DCSTAMP, IFNA8, MTMR3, CP, PTPN4, CRYBB1, TRIM13, WFDC1, ORAI2, SIM1, KIR2DS5, CHURC1-FNTB, ZMYM2, SCG3, HNRNPA1, FKBP15,
PDHA2, MNS1, DOCK1, SYNRG, TMED10, FARSA, TOP3B, GPLD1, CHRNB2, KIR3DL3, INHBB, AKAP13, HMGA2, ZFHX3, SPON1, KIAA0040, VPS13B, CCL3L3, FRMPD4, ZNF670, TDRD1, SLC4A8, HOXC10, RPS14, GRIN2A,
GPAA1, TSPYL6, TRIM9, CREB5, SLF2, SLITRK5, ADGRG1, HMGN5, IDS, ARHGAP19, TPM1, NFIB, ANXA2, ALAS1, CCT3, MT1X, ARHGEF9, KAT8, PTEN, NF1, ARFGEF2, C1QA, CPM, CAMK2B, KIR2DP1,
TCOF1, FARP1, ADCY1, EZR, MIER2, PTPRF, RCL1, TRPC6, CHST3, OTUB1, GLS, ADAR, OTUB2, LXN, IFNA14, VEGFA, SIX3, DGCR8, NPAS3, DCDC2, ARC, FKBP1A, MPPE1, BAG5, SSX4B,
RPL17, DOK1, SNCA, ENO1, PRH2, SEC23B, ZSCAN12, CD81, NTRK1, NIP7, ACVR2B, PCSK2, ARPC2, MBOAT2, ARHGEF3, CALB1, RUFY3, AMELY, EIF1AY, POSTN, RTL8C, CPD, RTN3, PSPC1, MARK1,
GTPBP3, AP1S2, ETHE1, HOXB7, HMG20B, PILRB, GPR183, FOS, AUTS2, SETD2, RGS11, BCL11A, GNAS, GALNT1, MUC3A, RB1CC1, HMCES, HOXD11, PUM1, ZMYM1, NUP160, HSD3B2, PDE3A, PCNP, RAB22A,
TBXA2R, RPGR, APOBEC3D, CLSTN2, APPL2, EXOSC7, EXOC7, SLC25A32, OLFML2B, ADAM22, SUPT6H, RETREG2, PTGER3, MYO9B, FUT9, EZH2, PLAA, SQOR, CRLF3, CREBZF, HSP90AA4P, PARP11, KLK11, SIN3B, HNRNPD,
ARHGAP12, TBX2, DOK5, TNN, RFPL4AL1, GRIP2, LINC02210-CRHR1, CHD9, MYL10, CHRDL1, ALG13, TUBGCP3, MS4A6E, FXR2, MYO5C, CPSF6, RASA4, APOOL, SPTBN1, STK24, VIPR2, CUEDC2, BOP1, UBC, PTGDR2,
ACTN3, FOLR1, CD36, HMOX2, CSPG4, MGP, PELI2, MAOB, PWP1, POF1B, CDC42, CBLL2, AK2, HIVEP2, SPHK2, ANKRD6, AP3S1, TSC2, MYOZ2, AMMECR1, PBK, CXCR6, HSPA1B, MS4A6A, PIEZO2,
MPG, PAK3, DDAH1, APOBEC3G, KCNJ8, UBAP1, POLE3, UFL1, NPC1, SLC31A1, SSX7, AGPAT5, UGT2B7, RHOG, HPS6, HSDL2, HES1, TMOD1, OCA2, NAV2, ZFTRAF1, DDX3X, LAMC1, GPX3, IFNA5,
ICE1, PAX8, HNRNPA1L3, WDR45B, STAG3, VDAC1, UGT2B17, EIF1B, SLC35F2, RASSF9, BCL3, PC, SOS1, PRB3, ASPN, SERPINA1, MZF1, CYB5A, MAP2K7, LCOR, DLX6, OR1E3, KLF6, THEMIS2, LILRB5,
KTN1, OPCML, GAS1, KIR3DL1, PRSS22, PHC3, CNN3, CRIP1, LSM4, GJA5, UGT2B4, AP1G1, PRB2, CSNK2A2, SORBS1, GAB1, RRAS, HFE, SGPL1, H2AC25, BTN1A1, PCDHA9, ELOC, EFCAB14, ANKHD1,
APPBP2, EXOG, IFITM3, NCOA6, MATK, METTL5, BNIP3, CDC42BPA, EPHX2, DBI, SPTSSA, THADA, ABCE1, HMMR, P3H3, ISCA1, SYNCRIP, ABCA5, TOPORS, EIF4H, NPM1, BPNT1, NFATC1, TPPP3, GDF3,
GADD45B, PALM2AKAP2, ZC2HC1C, SORT1, PIEZO1, MYOF, OXTR, SCNM1, KIR2DS3, HPGD, ZFAND5, KRAS, COL11A1, LHX2, IFNA17, CD24, AKR1C3, HSD17B3, TFPI, ALDH1A3, CASKIN2, KDR, LILRB2, TSC22D3, RPL36AL,
OSGEP, LANCL2, GAPDH, RRS1, IGFBP4, CADM4, PXDN, MINDY3, BCL7B, NR4A2, RANBP2, ARHGAP22, PCSK6, PRH1, LY86, ZC3H4, C7, PHLDA1, AP5Z1, HADH, CELF1, RIOK3, TPSB2, MAP2K1, MCAM,
EIF1AX, STX5, LILRA2, STARD13, PRKX, HTR6, EML2, IRF6, PPIF, TLR7, ZNF451, DAPK1, GSTA5, RMI1, MACROH2A1, ANXA2P2, KRT19, ATP2C1, DDX54, C4B_2, ERP44, CASC3, BLOC1S1, SNAPC1, WDR13,
EHBP1, IER2, SOX3, TXNIP, ATP10B, SEPTIN8, MCCC2, SRSF10, PMVK, MED14, GRSF1, PXMP2, CYLD, SLC33A1, TRPA1, ANAPC13, IGF1R, SELPLG, KLHL27, BCL2L1, GATM, HTATIP2, SMAD1, RACGAP1, NXF2B,
NPEPPS, DNAJB12, TLE4, SSX2, IFITM2, TENT5A, S100A13, MAFK, FTH1, UGT2B28, TFPI2, DLC1, ANXA11, KLRC4, BICD1, UGT2B11, CLDND1, TBCD, IFITM1, ST8SIA1, IFNA1, PSAT1, CRYAB, EDA2R, CACNA1H,
TPSAB1, PAX9, ANO2, LGALS3BP, MAPRE3, ADGRG2, ASTN2, SLAMF8, EHF, LAMA4, DCHS1, ASRGL1, ZNF267, SEPTIN11, KLRC1, PYHIN1, MFAP3, FYN, SSX4, FER, ADAM28, SQSTM1, PEA15, TFDP2, SRPK1,
B4GALT4, CDC73, RNPEP, ZFP36L1, SPG7, PKIA, S100A14, UBOX5, KIR3DP1, GALNT12, TRAC, RARS1, RTL8A, ACACA, TLN1, MFAP3L, SF3B1, ISCU, GLUL, CBLL1, RARG, SSX6P, MAK, NSD1, GFPT1,
IFNA7, BTG3, RFPL4A, PKP4, IFNA13, RCAN3, SSBP3, PTP4A1, UPK3B, LUM, TRADD, TIMP1, DENND4B, TOP3A, CPE, HDHD5, SORD, BAX, GNA11, BMX, RPL5, ADAM23, BMI1, ALDH3B2, PARD6B,
RAP2A, ARHGAP8, LDHA, CCND2, SEPTIN7, APOBEC3B, PLA2G2E, CLDN15, AKR1C1, LMTK1, DLX2, NEDD9, TPTE, INSIG1, UCP3, NCOA3, SLC60A2, ST8SIA2, HIF1AN, CLCN3, KCTD14, TRAPPC12, BID, POLD3, FTCD,
CFAP46, USP48, ZNF532, OR2H1, CD44, BIN1, FUT8, TBCE, MFAP5, TMSB4X, IRF8, TNP2, SETBP1, CD163, GCLC, TPST2, PYGM, TRIM16L, FBXO38, ZNF124, RPL21, CCNJ, E2F5, AMT, UNC5B,
USO1, MEF2C, DKK3, LGR5, KCNMB2, B3GALT2, ANP32CP, PAPSS2, PDLIM4, EFHC2, SETX, LRRN3, POU5F1, SEC31A, TNFRSF13B, REM1, DHCR24, IFNA6, PDGFC, MAPK7, SLC6A2, HEG1, RRAGA, CELSR1, CH25H,
RPA2, IGFBP6, RAD17, EDA, MC2R, TKT, KCNMA1, RBM26, PPFIBP2, BUB3, RBBP6, DNAJC6, RNF130, ZNF394, APOC1, PIK3CG, GNB5, TYMS, RPLP0, RASGRP1, LARP4B, ANP32A, MTA2, FNDC3A, OVGP1,
IRS1, RPF1, CRIM1, SLC12A2, HSD3B1, MOXD1, GPC1, FAM13A, SUPT20H, BPGM, SLC6A20, BCAS3, CAMTA1, TUT4, LYPLA2, TTLL2, SSR1, MED24, MCMBP, KPTN, SSX1, GEMIN8, ANXA8L1, RMC1, PRPF6,
MAP7, MLF1, HPN, MNDA, HSPA1A, SLC25A13, SBSPON, SOX9, OGT, MR1, PPM1A, GNE, ZMYND8, RUNX1T1, TOP2A, WNT5A, TSTD2, RARRES1, KIR2DL1, MSRA, LYPD1, ZNF506, TGDS, POLR3F, NXF2,
ASPM, ANK2, SSRP1, SSR3, EPS8L2, ATP6V0E2, REST, CD151, PAFAH2, MYB, SIRT1, CIB2, PAK2, MCM5, ID3, LRRFIP1, KIZ, USP14, UST, CCL17, RET, BAALC, IFNA16, CUL4A, RNF10,
APLP2, ZNF679, CDC14B, BAZ2A, BNC1, GSTA2, MFN2, NDRG4, ARL4D, MCL1, RFPL3, LMNA, IPO9, CEP350, KPNB1, GULP1, PRB1, KHK, SMARCA4, UBE2B, CDADC1, ASGR2, CDC14A, SPI1, PKD2L1,
SIDT1, LY6E, MEP1A, DTX3, SORL1, GPR37, MAPT, GABBR2, DOCK9, NASP, SSX2B, REPIN1, KCNQ1, KAT5, TTLL5, KNL1, OR1E1, HLF, C3, PGGT1B, CA1, ART1, RGS1, VCAM1, KLF4,
TMPRSS3, HOXA10, ERP29, SP110, DFFB, ZNF722, PDLIM7, SRGAP3, RAB4A, CCL24, IFT81, CDO1, ARMCX5, ITGB1, UCP2, ZNF735, OGDHL, KIR2DL2, MPRIP, GARRE1, IFNA2, COL1A1, BCL11B, IL17B, POLDIP3,
UNC93A, GTPBP6, CYP17A1, DHX30, LILRA3, MCM3, ZBTB1, EEF1B2, PSMB10, IL13RA1, PDCD6, KLK1, ZNF354A, CHD5, SELENOF, YWHAH, RPL27A, CLDN4, FNTB, MTMR4, RAB11FIP4, CEBPD, TRIO, KATNB1, ZNF292,
FAM171A1, PNLIPRP2, RPLP0P6, NCALD, TYK2, COX16, TXN2, RGS2, APOE, LOXL1, JPT2, LUC7L3, SRSF8, AASDHPPT, IFT74, FADS2, ASB1, MTF2, DNAH7, LRBA, IKBKG, DGKD, POU5F1B, PFN2, KCNN4,
TMEM259, GIMAP5, CCPG1, YES1, KLHL4, HGD, LTB, GHRHR, DSC3, AKR1C2, TNFRSF1B, ANK3, ZNF148, KLF10, TEF, HABP4, TM9SF1, TPP2, WAPL, HSP90AA1, CRCP, TMCO6, MUC3B, COMMD3-BMI1, PTAFR,
BCL2L13, TNS1, SSX3, APOBEC3F, LILRB1, IGF2R, RDH8, MYH9, MTERF1, URB1, MAPK1, KIR2DL3, SERPINB10, NUDT4, KIR3DL2, ACE2, CCL18, MPST, CLIC4, RNF6, ARCN1, CRISP3, FAIM, SOX2, TECPR2,
ABHD11, PPP2R3C, LRP1, FKBP1C, MEIS1, C4A, GRM8, UQCRC1, EIF1, SULF1, NEXN, MECOM, CLASP2, TRIOBP, MAX, GALNT10, YME1L1, HNRNPDL, PAIP1, EFEMP1, MTHFS, PRKY, GATA6, TSPYL1, GABRE,
POFUT2, PNMA1, ST3GAL6, LCN2, SEC24A, HMGN1, UBE2I, TNC, SYK, SLC25A37, TNNT2, RASA4B, RFPL1, ZNF136, TBCC, PRB4, FANCC, CFLAR, CTNND1, NCR1, DNAJB1, GCNT1, CYP1A2, PHC1, EPCAM,
RPL12, WDR47, MRPS16, MGRN1, CAMK1D, MED25, CDC40, IL6ST, MTUS1, GABRB1, LRIG1, ITGA2B, KRT8, PCNT, KIR2DS4, CREBBP, EIF4EBP2, RPL27, ID2, PIK3R1, PAM, BCO1, GPR63, ABI1, UROD,
PTPN1, NUMB, PDSS2, SRSF1, ADARB2, MLLT3, KIR2DL5A, RHCG, TRIM16, FXYD2, PEX7, SSPN, HNRNPA1L2, NLRP2, RIBC2, RBM10, DDX31, PRRC2A, DNAAF9, SRSF2, MXD4, EXT2, NRXN3, UBE4B, MAPK9,
APOBEC3H, ACVR1B, DDX19A, RABEP2, PRPF19, KIR2DS1, SI, CACNA1I, GSTA1, CLOCK, LGALS3, PIP4K2B, MYRF, NUCB1, NOX4, IFNA4, GSTA3, SEC62, PRPSAP1, WIZ, APBB1, WFDC2, ATP5MC2, CDC14C, ASAP2,
PRKACB, NAB1, BASP1, KIR2DL5B, KCNE4, PINK1, LEPROT, TARDBP, LPP, XDH, RAP2B, PICK1, NAP1L3, SIGMAR1, LAMB2, LILRA1, GDF11, RYK, C1R, RUNX1, LILRA4, CST5, ANK1, ARFIP2, ESR1,
PPP3CC, ANXA8, SPA17, COPS3, OAS2, CRYZL1, STX1A, TRA, SGCB, FAM107A, SEMA3C, SYNPO2, TSNAXIP1, ME1, CRISP2, NCR3, ZMYM4, ERBB4, PPP1CB, SOCS5, LILRA6, IPO5, NUP205
